cellular response to misfolded protein
Danio rerio, Gene Ontology annotations

Any process that results in a change in state or activity of a cell (in terms of movement, secretion, enzyme production, gene expression, etc.) as a result of a misfolded protein stimulus.

Identifier: GO:0071218
Parent terms: is a cellular response to topologically incorrect protein; is a response to misfolded protein
Child terms with annotated genes: nuclear protein quality control by the ubiquitin-proteasome system (1)
Aspect: biological process
Evidence codes: ISS sequence or structural similarity

Genes annotated directly (2):
- ube2wb (ubiquitin conjugating enzyme E2 Wb): involved in, ISS
- ube2wa (ubiquitin conjugating enzyme E2 Wa): involved in, ISS

Further genes annotated to more specific terms (1):
- klhl15 (kelch like family member 15)
